Transcription factor: MEOX1 (mesenchyme homeobox 1)
Species: Homo sapiens
Database: ChEA3 tissue library, lymphatic
Content: genes co-expressed with the factor in samples of this tissue

Co-expressed genes (300):
SOFU1, DEFA3, RASL11B, FBLN5, SFTPC, RP11-889L3.1, DEFT1P, S100A8, DNASE1L3, DEFA1B, AADACL4, CCL14, DEFA4, GPIHBP1, CXCL13, CYYR1, TSPAN7, DEFA1, RAPGEF3, CXCL12, OSCAR, FCGRT, NPY1R, ARGLU1, LIMS2,
FCGR3B, OPCML, RGL2, RBP7, ABC7-481722F1.1, CLIC2, GDPD2, DPRXP2, MT-ND1, NOX5, MYO5BP1, IFNA11P, LINC02572, RPS24, SFTPA2, HNMT, OR52K3P, CR2, TMSB4XP1, ARHGAP42, RHOQ, MYL3, DCAF12L1, VSTM1, SLC38A11,
AMHR2, CALM2, KRT222, RPL26, S100A12, RP11-96K14.1, FAM9C, ANKDD1A, MT-ND2, C1QA, RPS17, PFDN5, CEBPE, PALLD, BTNL9, NAP1L3, TNNI3K, RPL36A, SLITRK2, MT-ND3, RPL37, ALS2CL, AC013439.4, EDN3, FRZB,
MS4A3, C1R, MT-ATP6, EFHD1, RPL39, SERPINA5, VEGFB, SH3BGRL, TMEM119, ISCU, AC008984.7, POPDC2, AIF1, CPXM2, ADRA2B, OR5G5P, RP4-798A17.5, HSPB8, TNS2, CIRBP, LGALSL, GABRG1, CCDC152, FMOD, CXCL14,
IFNGR2, LEFTY2, SELENOP, SLC16A9, CD36, MXRA8, CABCOCO1, SPARCL1, RPL27, PLVAP, SLC26A10P, GABBR1, AMY2B, BDH2, RNASE1, SPINK8, LY96, VN1R85P, RP11-788M5.3, COL6A1, NPC2, GPR42, CTSO, IL33, RP5-1052I5.2,
MSL1, CCDC68, RP11-79D8.2, RPL23, VIP, TMEM150C, MT-CO1, PRELP, RP4-635E18.9, AC255361.1, AQP1, KRT27, KAZALD1, RERGL, CHMP4B, MSTN, ADCY4, ADAM33, RPS23, CLEC3B, TNFAIP2, JDP2, LUZP6, SRSF6, RPL23AP42,
GGTA1P, TRPC2, CCDC3, TLE2, ZNF589, RPS20, RPS7, SFTPA1, FZD7, UQCRB, HLF, DRAM2, FHL5, ASPRV1, MAPK11, ANKRD29, CH507-9B2.9, ANGPTL2, P2RX1, MT-CYB, CYP7A1, IL34, APLNR, PPP3CB, SERPINB6,
TMED10P2, PABPN1, MYOCD, ISLR, RENBP, DPRXP6, PBX2, PDLIM1, USP32P1, CASKIN2, RBM6, PLA1A, PCNP, RPL7, PSME3IP1, RPL24, CD1D, NUTF2P6, DCAF12L2, CTSK, SCT, RAMP2, NR5A1, DRD1, LCN6,
SMTNL2, FCER1A, RP11-809H16.3, KRT16P6, COL16A1, ENSA, ZNF37CP, C1S, RP11-807H22.5, LGI2, RP11-3B12.4, CDC16, OLFML1, RP11-652G5.2, THAP12, TRIR, MAMDC2, DYNLL2, IGLV3-24, TCEAL2, ACKR4, COL8A2, RPL22, MORF4L1, SMOC2,
TAF15, TNC, CAMKK2, AEBP1, RP13-585F24.1, ZMAT1, EHBP1L1, DEFA8P, GVINP2, RPS4X, AC008694.2, ADH5, IGKV2-4, NHERF2, MYO15B, NR1H3, PTCHD3, MNDA, EIF3E, MEOX2, CDK2AP2P3, LAPTM4A, NFE2, MFAP4, ROBO3,
CTD-3105H18.4, NME8, RPL12, UPF3A, HYAL1, DBX2, OR5G3, EGLN2, FDCSP, UBP1, NDN, RPL12P47, AOC3, ITIH5, KCTD2, ACKR1, AC010492.5, UBE2E1, BCL2L2, KLF4, MMP28, LUC7L3, SMARCD3, RPL38, EFEMP2,
VN1R93P, MT-CO3, CSRP2, ZDHHC17, VEGFD, CLEC10A, SLC25A27, KLF14, RBM17, ETS2, SPI1, LHFPL6, ECRG4, ADH1B, GAS1, HERC2P2, EEF1B2, LLPAC-136A2.1, CTDSP1, CYP4X1, RPL6, CBX7, GP9, RAMP3, NOSTRIN
